Organism: Homo sapiens
Source: DGIdb

Targets (11):
- ADORA1 (adenosine A1 receptor): inhibitor; GuideToPharmacology
- ADORA2A (adenosine A2a receptor): inhibitor; GuideToPharmacology
- ADORA2B (adenosine A2b receptor): inhibitor; GuideToPharmacology
- ADORA3 (adenosine A3 receptor): inhibitor; GuideToPharmacology
- AURKB (aurora kinase B): DTC
- CLK4 (CDC like kinase 4): DTC
- CSNK1D (casein kinase 1 delta): DTC
- FLT3 (fms related receptor tyrosine kinase 3): DTC
- MAP3K20 (mitogen-activated protein kinase kinase kinase 20): DTC
- MAP4K4 (mitogen-activated protein kinase kinase kinase kinase 4): DTC
- MAP4K5 (mitogen-activated protein kinase kinase kinase kinase 5): DTC

Compound: LAS38096
